Organism: Schizosaccharomyces pombe
Source: PomBase single-locus phenotype annotations

Genes whose perturbation gives this phenotype (1):
- htb1: htb1-K119R (amino_acid_mutation, Not assayed or wild type, Western blot assay) PMID:31837996

Further genes annotated to more specific terms (1):
- swi6 (heterochromatin (HP1) family chromodomain protein Swi6)

Phenotype: increased histone binding
A molecular function phenotype in which histone binding by a gene product (usually a protein) in a mutant occurs to a greater extent than normal. The affected protein may be encoded by the mutated gene, or by a different gene.
Identifier: FYPO:0007835
Synonyms: increased protein-histone interaction
Parent terms: is a abnormal histone binding
Child terms with annotated genes: increased histone H3-K9Me binding (1)
